GO term: raps-insc complex
Species: Sus scrofa
Database: Gene Ontology annotations
Description: Protein complex required for the asymmetric division of neuroblasts in Drosophila. Coordinates asymmetric localization of cell fate determinants with orientation of the mitotic spindle resulting in different daughter cells upon division. Localizes at the apical cortex of the neuroblast: Raps maintains, but does not initiate, Insc apically, while Insc segregates Raps asymmetrically. Complex appears to be conserved in mammals (composed of INSC and GPSM1 or GPSM2).
Identifier: GO:1990499
Synonyms: partner of inscuteable-inscuteable complex; Rapsynoid-Inscuteable complex
Parent terms: is a protein-containing complex; part of apical cortex
Aspect: cellular component
Evidence codes: IEA electronic annotation

Genes annotated directly (2):
- INSC (INSC spindle orientation adaptor protein): part of, IEA
- GPSM2 (G protein signaling modulator 2): part of, IEA
